Organism: Homo sapiens
Source: GenCC gene-disease validity submissions

Genes (1):
- NF1 (neurofibromin 1): definitive (autosomal dominant, ClinGen) PMID:11988578 PMID:12746402; strong (autosomal dominant, Genomics England PanelApp); strong (autosomal dominant, Labcorp Genetics (formerly Invitae)) PMID:10712197 PMID:16786042; definitive (autosomal dominant, G2P) PMID:1302608 PMID:1377942; 1 more

Disease: neurofibromatosis type 1
Identifier: MONDO:0018975
